Organism: Xenopus laevis
Source: Alliance of Genome Resources disease annotations
Evidence codes: IEA electronic annotation

Associated genes (1):
- asah1.L (N-acylsphingosine amidohydrolase (acid ceramidase) 1 L homeolog): implicated via orthology, IEA based on ASAH1 (Hsa)

Disease: Farber lipogranulomatosis
A lipid storage disease that is characterized by abnormalities in swallowing, cognition, joint function, and central nervous system due to a deficiency in the enzyme ceramidase that results in sphingolipids deposition.
Identifier: DOID:0050464
Synonyms: AC deficiency; acid ceramidase deficiencies; acid ceramidase deficiency; ceramidase deficiencies; Ceramidase Deficiency; Farber's Disease
Parent terms: is a sphingolipidosis; is a lipid storage disease
